SYT8
Homo sapiens, Harmonizome dataset Pathway Commons Protein-Protein Interactions

synaptotagmin VIII. This gene encodes a member of the synaptotagmin protein family. Synaptotagmins are membrane proteins that are important in neurotransmission and hormone secretion, both of which involve regulated exocytosis. Expression of the encoded protein in human pancreatic islets has been connected to activity of the promoter for the insulin gene, on the same chromosome several hundred kilobases away (PMID: 21336277 and 22928559). This association would link response to gluclose to insulin secretion. Alternative splicing results in multiple transcript variants encoding different isoforms. [provided by RefSeq, Mar 2014] (NCBI Entrez Gene Database, 90019)

Link: http://www.ncbi.nlm.nih.gov/gene/90019
Set type: interacting protein
Association: protein-protein associations from low-throughput or high-throughput protein-protein interaction data
Measurement: association by data aggregation

Genes (1):
- SYNCRIP (synaptotagmin binding cytoplasmic RNA interacting protein)
